Organism: Danio rerio
Source: Gene Ontology annotations
Aspect: molecular function
Evidence codes: IBA biological aspect of ancestor; IEA electronic annotation

Genes annotated directly (1):
- pgp (phosphoglycolate phosphatase): enables, IBA; IEA

GO term: sn-glycerol 3-phosphatase activity
Catalysis of the reaction: H2O + sn-glycerol 3-phosphate = glycerol + phosphate.
Identifier: GO:0043136
Parent terms: is a phosphatase activity
